Relations of Homo sapiens COL5A3 in curated interaction databases, through Pathway Commons

COL5A3 interacts with AGR2 (BioGRID) [PMID 30575818]; COL1A2 (HPRD) [PMID 10722718]; COL5A1 (HPRD) [PMID 10722718]; MAPK14 (BioGRID) [PMID 36736316]; NEK4 (IntAct/BioGRID) [PMID 25798074]; ONECUT1 (BIND) [PMID 14988562]; PINK1 (BioGRID) [PMID 31300519]; SNX27 (BioGRID) [PMID 34315543].
COL5A3 is in a complex with COL5A1 (IntAct) [PMID 1916105, 14681455, 17876790, 37158802]; COL5A2 (IntAct) [PMID 1916105, 14681455, 17876790, 37158802].